Relations of Homo sapiens CT45A5 in curated interaction databases, through Pathway Commons

CT45A5 interacts with AFF4 (BioGRID) [PMID 33961781]; AHCYL1 (BioGRID) [PMID 33961781]; AHCYL2 (BioGRID) [PMID 33961781]; ANKHD1 (BioGRID) [PMID 33961781]; ANKRD17 (BioGRID) [PMID 33961781]; AP3B1 (BioGRID) [PMID 33961781]; ARIH1 (BioGRID) [PMID 33961781]; ARK2N (BioGRID) [PMID 33961781]; ARMC8 (BioGRID) [PMID 33961781]; BOP1 (BioGRID) [PMID 33961781]; BRD2 (BioGRID) [PMID 33961781]; BRD4 (BioGRID) [PMID 33961781]; CHD8 (BioGRID) [PMID 33961781]; CHD9 (BioGRID) [PMID 33961781]; COPS2 (BioGRID) [PMID 33961781]; COPS5 (BioGRID) [PMID 33961781]; COPS7A (BioGRID) [PMID 33961781]; COPS7B (BioGRID) [PMID 33961781]; CREB3 (IntAct/BioGRID) [PMID 21516116]; CSNK2A1 (BioGRID) [PMID 33961781]; CSNK2A2 (BioGRID) [PMID 33961781]; CT45A1 (BioGRID) [PMID 32296183]; CT45A2 (BioGRID) [PMID 33961781]; CTDP1 (BioGRID) [PMID 33961781]; CWC22 (BioGRID) [PMID 33961781].
CT45A5 interacts with CXXC1 (BioGRID) [PMID 33961781]; DACH1 (BioGRID) [PMID 33961781]; DVL3 (BioGRID) [PMID 32296183]; EDC4 (BioGRID) [PMID 33961781]; ELL3 (BioGRID) [PMID 33961781]; EPB41L5 (BioGRID) [PMID 33961781]; ESR1 (BioGRID) [PMID 33731348]; GLG1 (BioGRID) [PMID 33961781]; GMNN (BioGRID) [PMID 33961781]; GPBP1L1 (BioGRID) [PMID 33961781]; HNRNPA1L2 (BioGRID) [PMID 33961781]; IFT22 (BioGRID) [PMID 33961781]; IFT70A (BioGRID) [PMID 33961781]; IFT74 (BioGRID) [PMID 33961781]; IFT81 (BioGRID) [PMID 33961781]; JMJD6 (BioGRID) [PMID 33961781]; KANK1 (BioGRID) [PMID 33961781]; KBTBD6 (BioGRID) [PMID 33961781]; KBTBD7 (BioGRID) [PMID 33961781]; MLLT3 (BioGRID) [PMID 33961781]; NAF1 (BioGRID) [PMID 33961781]; NAP1L3 (BioGRID) [PMID 33961781]; NMT2 (BioGRID) [PMID 33961781]; NOLC1 (BioGRID) [PMID 33961781]; NOS1AP (IntAct/BioGRID) [PMID 25814554, 33961781].
CT45A5 interacts with NRDC (BioGRID) [PMID 33961781]; OSBPL8 (BioGRID) [PMID 33961781]; PHF14 (BioGRID) [PMID 33961781]; PIP4K2C (BioGRID) [PMID 33961781]; PPM1G (BioGRID) [PMID 33961781]; PPME1 (BioGRID) [PMID 33961781]; PPP4C (BioGRID) [PMID 33961781]; PPP4R2 (BioGRID) [PMID 33961781]; PPP4R3A (BioGRID) [PMID 33961781]; PPP4R3B (BioGRID) [PMID 33961781]; PTPA (BioGRID) [PMID 33961781]; RAD18 (BioGRID) [PMID 33961781]; RANBP10 (BioGRID) [PMID 33961781]; RNF111 (BioGRID) [PMID 33961781]; RNF123 (BioGRID) [PMID 29676528]; S100B (IntAct/BioGRID) [PMID 21516116]; SDCBP (IntAct/BioGRID) [PMID 25416956, 32296183]; SDCBP2 (IntAct/BioGRID) [PMID 21516116, 25416956, 32296183]; SETD1A (BioGRID) [PMID 33961781]; SF3B1 (BioGRID) [PMID 35271311]; SIRT1 (BioGRID) [PMID 33961781]; SNAPC1 (BioGRID) [PMID 33961781]; SNAPC4 (BioGRID) [PMID 33961781]; SPEN (BioGRID) [PMID 33961781]; SUPT5H (BioGRID) [PMID 33961781, 35271311].
CT45A5 interacts with TRIM26 (BioGRID) [PMID 33961781]; UBE2H (BioGRID) [PMID 33961781]; UBE2O (BioGRID) [PMID 33961781]; UTP25 (BioGRID) [PMID 33961781]; WDR26 (BioGRID) [PMID 33961781].